PMC4346612-ncomms7351-s3.xlsx-UP In Luminal Vs myo-HUGO Name
Homo sapiens, Enrichr library Rummagene signatures

Study: PMC4346612
Set type: gene sets mined from supplementary tables of open-access papers
Resource: https://rummagene.com/

Labelled up (185):
ACCS, ACTG1, ACTR5, ADAM28, ADAMTS2, AGBL2, AGXT2, ALG2, ANKRD22, ANKS6, ANXA9, ARHGAP25, ARHGDIA, ART4, BGN, BRAF, BSX, CAMK2N2, CASP8, CBX6, CBX8, CCDC90B, CD101, CEACAM3, CEACAM4,
CFAP20DC, CHD5, CHKA, CHKB, CHRNA4, CLN5, COP1, COX16, CPT1A, CSNK2A1, CSNK2A3, CUL4A, CYP2C18, CYP2F1, CYP2F2P, CYP4A11, CYP4A22, DGKA, DOCK2, DPF1, DSC1, DVL2, EID2B, EIF2AK4, EIF4ENIF1,
ELOVL5, EPB41L5, EPDR1, ESCO2, ETFA, FAP, FCMR, FCRL3, FCRL5, FGF18, FHDC1, FHL2, FLYWCH2, FSCB, FZR1, GALP, GCSAM, GHSR, GRAMD1A, GRB10, HADH, HEATR5A, HEBP1, HEMK1, HEY2,
HGSNAT, HRC, IGBP1, IGBP1C, IL36G, ILF3, INPP4A, ISG20L2, ITPKC, KCNJ1, KCNMA1, KIDINS220, KIFBP, KRT19, LCE3A, LCE3B, LCE3C, LCE3D, LCE3E, LCTL, LDLRAP1, LIN7A, MAP1S, MED30, METTL2A,
METTL2B, MIMS2, MMP13, MRPS34, MS4A4A, MS4A4E, MS4A6A, MS4A6E, MTAP, NAT10, NDUFS8, NEK6, NFKBID, NIPAL4, NPFFR1, NR0B1, NTN3, OGFOD1, OGFR, OMD, OR1I1, OR52H1, OR9Q2, OSBPL1A, OSGIN2,
PAK1IP1, PALMD, PARD3, PARK7, PBXIP1, PCBP4, PDE1A, PHLPP1, PIK3CB, PKD2L2, PLK3, PRDX1, PRICKLE3, PRKD2, PRRX1, PTGES, PTPRD, PTPRT, RAB13, RASAL1, RP1, RPL9, RTN3, SAMD8, SERPINB11,
SGCG, SGPP2, SLC12A5, SLC44A2, SLC7A7, SMPDL3A, SNX21, SOS1, SPG11, SPTB, SRPX2, STRBP, SYT17, TARS2, TCAF2, TCAF2C, TEPSIN, TFF2, THAP1, TMEM267, TMEM92, TMSB4X, TPGS1, TRPC1, TRPC6,
TTC13, UBA3, UNC13C, VGF, ZFP36, ZMIZ1, ZNF263, ZNF423, ZNF707, ZNRD2
